NONHSAG025186
Homo sapiens, miEAA, NPInter mature

microRNAs (23):
hsa-miR-152-3p hsa-miR-185-3p hsa-miR-199a-5p hsa-miR-199b-5p hsa-miR-28-3p hsa-miR-31-5p hsa-miR-378a-5p hsa-miR-378b hsa-miR-378c hsa-miR-378d hsa-miR-378e hsa-miR-378f hsa-miR-378h hsa-miR-378i hsa-miR-422a hsa-miR-423-5p hsa-miR-4306 hsa-miR-4644 hsa-miR-495-3p hsa-miR-532-3p hsa-miR-5688 hsa-miR-665 hsa-miR-670-5p
